# folic acid transport

Organism: Arabidopsis thaliana
Source: Gene Ontology annotations
Aspect: biological process
Evidence codes: IDA direct assay

The directed movement of folic acid (pteroylglutamic acid) into, out of or within a cell, or between cells, by means of some agent such as a transporter or pore. Folic acid is widely distributed as a member of the vitamin B complex and is essential for the synthesis of purine and pyrimidines.

Genes annotated directly (1):
- AT5G27830 (folate receptor family protein): acts upstream of or within, IDA PMID:29231735 | involved in, IDA PMID:29231735

Further genes annotated to more specific terms (10):
AT1G04570, AT1G64890, AT1G79710, AT2G32040, AT2G33280, AT5G10820, AT5G25040, AT5G25050, AT5G54860, OPT2

Identifier: GO:0015884
Synonyms: folate transport; vitamin B9 transport; vitamin M transport
Parent terms: is a dicarboxylic acid transport; is a vitamin transport; is a modified amino acid transport
Child terms with annotated genes: folate transmembrane transport (10)
